Disease: distal myopathy Tateyama type
Species: Xenopus tropicalis
Database: Alliance of Genome Resources disease annotations
Description: A distal myopathy that has material basis in heterozygous mutation in the caveolin-3 gene (CAV3) on chromosome 3p25.
Identifier: DOID:0111191
Synonyms: distal muscular dystrophy Tateyama type; MPDT
Parent terms: is a autosomal dominant disease; is a distal myopathy; is a congenital structural myopathy
Evidence codes: IEA electronic annotation

Associated genes (2):
- cav3 (caveolin 3, gene 1): implicated via orthology, IEA based on CAV3 (Hsa)
- cav3.2 (caveolin 3, gene 2): implicated via orthology, IEA based on CAV3 (Hsa)
